Relations of Homo sapiens ZNF137P in curated interaction databases, through Pathway Commons

ZNF137P interacts with LZTR1 (BioGRID) [PMID 20211142]; RBFOX2 (BioGRID) [PMID 20211142].